# DG(18:1n9/0:0/18:3n6)

Organism: Homo sapiens
Source: Harmonizome dataset HMDB Metabolites of Enzymes
Set type: metabolite
Association: protein-metabolite associations by manual literature curation
Measurement: association by literature curation

Genes (108):
DGKB SGMS1 UNC13C MOGAT2 DAGLA PRKD1 DGKD RASGRP2 PLCH1 PLCD1 VAV2 PNLIP SLC27A1 DGAT2L6 DGAT1 PRKCH PRKCI PLCH2 TRPC6 VAV3 PCYT1A DGKA TRPC3 PRKD2 PNPLA4
SGMS2 AWAT1 CHPT1 DGKG PRKD3 ROCK2 ARHGAP29 PLCB4 RAPGEF2 PRKCG KSR1 PLCB3 LIPF PNLIPRP2 CEL CDS2 DGKH CIT PRKCB UNC13B TRPC7 MOGAT3 GMIP LPL PNPLA2
PLPP2 LIPG RASGRP1 AKAP13 RASGRP4 PLCB1 STAC3 PNPLA3 LIPE AGK DGKE DAGLB ARHGEF28 PNLIPRP1 PLCG1 GAL3ST1 DGAT2 CDC42BPG RASSF1 PLEKHM1 TNS2 DGKQ LIPC RAF1 ROCK1
CDC42BPA MYO9B KSR2 PGS1 PNLIPRP3 UNC13A PRKCQ PRKCD CDC42BPB AWAT2 PLPP3 PLCZ1 PLCB2 PLPP1 PLCD4 ARAF DGKK CDIPT DGKI DEF8 PLEKHM3 MOGAT1 PRKCA PLCD3 BRAF
ARHGAP45 PLCG2 PLCE1 PRKCZ PRKCE CDS1 ARHGEF2 PITPNM1

Link: http://www.hmdb.ca/metabolites/HMDB56203
